Organism: Homo sapiens
Source: Harmonizome dataset TISSUES Text-mining Tissue Protein Expression Evidence Scores
Set type: tissue
Association: protein-tissue associations from automated text-mining of biomedical literature
Measurement: association by text-mining

Genes (27):
ABCB5, ART3, XAF1, HSD3B2, FPGS, CYP17A1, TYMS, GYPA, ABCG2, ELAVL1, TP53, GADD45A, ILK, ABCB1, DHFR, XIAP, TOP1, TXN, PYGB, PYGL, PYGM, CYP1A1, CDK2, NFKBIA, CASP9,
FLT1, CASP3

Gene set: nci cell
Human fibrosarcoma cell line. (BRENDA Tissue and Enzyme Source Ontology, BTO_0003764)
